Organism: Homo sapiens
Source: Enrichr library Rare Diseases AutoRIF Gene Lists
Set type: genes associated with a disease
Resource: https://amp.pharm.mssm.edu/geneshot/

Genes (14):
- ABO (ABO, alpha 1-3-N-acetylgalactosaminyltransferase and alpha 1-3-galactosyltransferase)
- FGF10 (fibroblast growth factor 10)
- FGF14 (fibroblast growth factor 14)
- FGF20 (fibroblast growth factor 20)
- FGF23 (fibroblast growth factor 23)
- FGF3 (fibroblast growth factor 3)
- FGF8 (fibroblast growth factor 8)
- FGF9 (fibroblast growth factor 9)
- FGFR1 (fibroblast growth factor receptor 1)
- FGFR2 (fibroblast growth factor receptor 2)
- FGFR3 (fibroblast growth factor receptor 3)
- GDF5 (growth differentiation factor 5)
- SCX (scleraxis bHLH transcription factor)
- TP63 (tumor protein p63)

Gene set: Lacrimo-auriculo-dento-digital syndrome
